Organism: Mus musculus
Source: Enrichr library MGI Mammalian Phenotype Level 4 2024
Set type: genes associated with a phenotype
Resource: http://www.informatics.jax.org/

Genes (24):
Ace2 Adar Arhgef2 Bpifa1 Cd207 Cd59a Eif2ak2 Ifitm3 Ifnar1 Ifnar2 Ifnlr1 IGHA1 Ikbke Irf7 Klrc1 Kpna4 Lst1 Nlrx1 Ppm1d Psmb9 Reg3g Sftpa1 Sftpd Trim35

Gene set: Increased Susceptibility To Orthomyxoviridae Infection MP:0020946
